Cdc42 protein signal transduction
Rattus norvegicus, Gene Ontology annotations

An intracellular signaling cassette in which a small monomeric GTPase of the Cdc42 subfamily relays a signal.

Identifier: GO:0032488
Parent terms: is a Rho protein signal transduction
Aspect: biological process
Evidence codes: IDA direct assay; ISO sequence orthology

Genes annotated directly (3):
- Ntn1 (netrin 1): involved in, IDA PMID:23453953
- Was (WASP actin nucleation promoting factor): involved in, ISO
- Shtn1 (shootin 1): involved in, IDA PMID:23453953
